Organism: Mus musculus
Source: Enrichr library TRANSFAC and JASPAR PWMs
Set type: genes with a predicted binding motif of a transcription factor near the promoter
Resource: http://jaspar.genereg.net/html/DOWNLOAD/

Genes (1705):
1110004F10Rik, 1110020G09RIK, 1700109H08Rik, 2210016L21Rik, 2310022A10Rik, 2510039O18Rik, 4833420G17Rik, 4921524J17Rik, 4930453N24Rik, 4930480E11Rik, 4930563M21Rik, 4930590J08Rik, 5730455P16Rik, A1cf, A4galt, A630073D07Rik, Aars1, Abat, Abca14, Abca9, Abcf2, Abhd12, Abhd17b, Acaa1b, Acaca,
Ackr5, Acot3, Acsm3, Actr5, Actr6, Adam10, Adam22, Adam4, Adamts6, Adamts8, Adcyap1, Add3, Adgrb3, Adgre5, Adh6a, Adi1, Adrb2, Adtrp, Aebp2, Aen, Aga, Agl, Agmo, Agr3, Agtr1b,
Ahctf1, Akr1b10, Akr1c6, Aldh1l2, Aldh4a1, Aldh7a1, Alkbh1, Alkbh8, Als2, Ambn, Amhr2, Amtn, Ank, Ankrd23, Ankrd26, Ankrd34c, Ankrd45, Ankrd49, Ankrd60, Ankrd7, Anxa10, Ap1ar, Hap1, Apobec1, Apod,
Apoh, Apol11b, Arfgef3, Arhgap42, Arhgef11, Arhgef33, Arid4b, Arl14ep, Arl15, Arl6, Arpc5l, Arsa, Arsb, Art1, Asb12, Asb5, Asb7, Asb9, Ascc3, Ascl4, Asf1a, Aspscr1, Atf6, Atf7ip, Atg14,
Atg7, Atp5f1a, Atp6v0d2, Rad54l, AW551984, AY358078, AY761184, B230217C12Rik, Bag6, Bbs4, BC003331, BC017647, BC026439, BC046404, BC048609, BC051142, BC147527, Bche, Bcl2l14, Bex3, Bhmt2, Bicd1, Birc2, Bmp5, Bnip3,
Bod1l, Bpifc, Brcc3dc, Bsph1, Bspry, Btbd7, Btbd8, Btla, Btnl1, Btnl2, Bub3, C1galt1c1, C1ql2, C1qtnf7, C2cd5, C6, Cab39l, Cacna1b, Cacna1d, Cacnb2, Cacul1, Cadps2, Calb1, Calcr, Capsl,
Cpb1, Casp12, Casp6, Casp8, Casp8ap2, Catip, Cbs, Ccdc122, Ccdc198, Ccdc28a, Ccdc68, Ccdc85c, Ccnb3, Ccnq, Ccrl2, Cct3, Cct6a, Cct8, Cd200r4, Cd209b, Cd247, Cd24a, Cd28, Cd300ld, Cd300ld3,
Cd38, Cd59b, Cd80, Cd84, Cdc14b, Cdca7l, Cdh10, Cdh2, Cdh24, Cdk11b, Cdkn2d, Ceacam9, Celf2, Cenpi, Cenpq, Cenpu, Cep83, Cep85l, Ces1e, Ces3b, Cfap57, Cfap91, Cfap97, Cfdp1, Cfhr1,
Cfhr4, Chac2, Chchd5, Chd1, Chd2, Chgb, Chm, Chmp1b2, Chn1, Ciapin1, Cisd3, Ckap2l, Clasp1, Clasp2, Clcn5, Cldn18, Cldn34c1, Clec2h, Clec4b1, Clgn, Clic5, Clp1, Cma2, Cmpk1, Cntnap3,
Col10a1, Col6a4, Copa, Cope, Cops6, Cops8, Coq7, Coro7, Cox18, Cox7a1, Cox7b2, Cpa6, Cped1, Crcp, Creb3l3, Crem, Crisp4, Crlf2, Crls1, Crx, Cryba1, Crygb, Crygf, Crym, Csn1s2a,
Csnk1g3, Cst6, Ctbp1, Ctdsp1, Ctse, Ctxn3, Cul4b, Cul5, Cwc22, Cyct, Cylc1, Cylc2, Cyp2c29, Cyp2c40, Cyp2c50, Cyp2c69, Cyp2j11, Cyp2j7, Cyp7a1, Dab2, Dbnl, Dbr1, Dcaf17, Dcaf4, Dcaf8l,
Dclre1c, Dcn, Dcpp2, Ddx17, Ddx18, Ddx19b, Ddx21, Ddx3y, Defa29, Defa38, Defa42, Defa43, Defb18, Defb26, Defb30, Defb42, Defb9, Dennd2c, Dffa, Dgcr8, Dhcr24, Dhrs7b, Dhrsx, Dhx33, Dio2,
Dis3, Dkc1, Dlgap1, Dlk1, Dlx6, Crp, Dmp1, Dmtf1l, Dmwd, Dnaaf10, Dnaaf4, Dnajb13, Dnajc18, Dnajc5b, Dnajc6, Dnm2, Dntt, Dok2, Dolk, Donson, Dot1l, Dpp8, Dppa2, Dpy19l1, Dpy19l4,
Drc12, Drc8, Dsg1a, Dsg1c, Dtwd1, Dusp21, Dync2i2, Dynlt1b, Dynlt1c, Dynlt1f, E230025N22Rik, Ebf1, Ebna1bp2, Ecm2, Eda2r, Efcab3, Efemp2, Eif1ad, Eif1b, Eif4a2, Eif4enif1, Eif4g2, Elavl2, Elavl4, Elf2,
Eloc, Elp6, Emc2, Enpp2, ENSMUSG00000068790, Entpd4, Eogt, Epas1, Epgn, Epha7, Epsti1, Eqtn, Esco2, Esr1, Etnk1, Etnppl, Evi2b, Exd2, Exoc1, Extl3, F8, Fabp9, Fam151b, Fam167b, Fam168b,
Fam171b, Fam185a, Fam234a, Fam236f, Fam53c, Fam98a, Fancg, Fancl, Fbxl16, Fbxl4, Fbxl8, Fbxo11, Fbxo22, Fbxo40, Fbxw21, Fbxw7, Fcrl5, Fcsk, Fdxacb1, Fgf10, Fgf12, Fgf14, Fgg, Fibin, Fkbp2,
Fkbp8, Flrt2, Flywch1, Fmo3, Fmo9, Fnbp1, Fndc3a, Fntb, Folr2, Foxo1, Frrs1, Frrs1l, Fstl5, Fundc2b, Fut2, Gabpa, Gabra3, Gabra6, Gabrb1, Gadl1, Galk1, Gask1b, Gatad2a, Gbp2, Gcnt3,
Gdap1, Gdap1l1, Gdf10, Gfm1, Gfm2, Gfod2, Gfus, Ghitm, Ghr, Ghrh, Gins1, Gjc1, Gk2, Glb1l3, Glipr1l2, Glmn, Glo1, Gltpd2, Gm10267, Gm10439, Gm10665, Gm10670, Gm11437, Gm12250, Gm13611,
Gm15085, Gm15091, Gm15097, Gm15107, Gm15127, Gm16405, Gm16430, Gm16451, Gm2663, Gm3646, Gm5150, Gm527, Gm5409, Gm5622, Gm57858, Gm5886, Gm5916, Gm5938, Gm6762, Gm8817, Gm9, Gm9376, Gmps, Gns, Golga5,
Golph3l, Gon4l, Gpalpp1, Gpnmb, Gpr119, Gpr141, Gpr174, Gpr31c, Gpr35, Gpr52, Gpr85, Grin2b, Gripap1, Grm3, Gspt1, Gsta3, Gstp2, Gtf2a1, Gtf2a2, Gtf3c2, Gsr, Gyg1, Gzmn, H13, H2-Eb2,
H2AFB1, H2bc4, H2bc8, H4c16, H4c4, H4c8, Hacd2, Hacd4, Hadhb, Hao1, Hapln2, Hars2, Haus1, Hba-x, Hbb-y, Hdac9, Hepacam2, Hmox1, Hnf4g, Hnrnpab, Hnrnpf, Hnrnph2, Hook1, Hormad1, Hoxa11,
Hoxb3, Hoxc8, Hoxd4, Hps3, Hsd3b1, Huwe1, Hydin, Icos, Icosl, Ide, Idh3a, Ier3, Ifi209, Ifit1bl1, Ifna13, Ifna16, Ifna6, Ifna7, Ifnb1, Ift22, Ift46, Ift70a2, Ift88, Iftap, Il17f,
Il22b, Il6, Ino80c, Ino80d, Inpp5b, Insyn2b, Ints3, Ipcef1, Iqcg, Iqsec3, Itga4, Itgal, Itln1, Itm2a, Jade3, Jpt1, Jsrp1, Kank4, Kansl2, Katnip, Kbtbd4, Kbtbd6, Kcna7, Kcne4, Kcng2,
Kcnh6, Kcnn3, Kctd14, Kdm5a, Kdm5b, Kdm5d, Keg1, Kif13b, Kif2b, Kif7, Kifc1, Kir3dl1, Klf14, Klf8, Klra1, Klra17, Klrd1, Klre1, Klrg2, Klrk1, Kpna3, Kprp, Krtap20-2, Krtap3-3, Krtap4-6,
Krtap4-9, Krtap9-20, Krtap9-21, Lacc1, Lage3, Larp1b, Larp4, Las1l, Lca5l, Lce1a2, Lce1h, Lclat1, Ldlrad3, Lemd3, Letm2, Lhfpl5, Lifr, Lima1, Lingo2, Lipf, Llgl1, Lmo2, Lmo7, LOC100040786, LOC380994,
Loxl2, Lpin3, Lrit2, Lrp4, Lrrc19, Lrrc36, Lrrc40, Lrrc4c, Lrrc69, Lrrc73, Lrriq1, Lrriq4, Lrrn1, Lrrn3, Lrrtm3, Lrrtm4, Lsg1, Lsm3, Ltbp1, Ltn1, LTO1, Lurap1l, Luzp4, Lyrm2, Lyrm9,
Mab21l2, Macc1, Macroh2a1, Macroh2a2, Mageb3, Mageb5, Magix, Maml2, Manbal, Manea, Map2k6, Map3k1, Map3k9, Gck, Mapk10, Mapre2, Mark2, Mat2b, Mbd4, Mbd5, Mbl2, Mboat4, Mc4r, Mccc1, Mcm4,
Mcm6, Mcpt9, Mcts1, Mdga2, Med11, Med13, Med25, Mef2c, Meis2, Melk, Meox1, Mettl2, Mga, Mgat4c, Mgat4e, MGC107098, Mia2, Mill2, Mindy2, Miox, Mitf, Mkrn3, Mlf1, Mllt3, Mmp15,
Mms22l, Mmut, Mnat1, Mob1b, Mobp, Mos, Mon2, Morc4, Morf4l2, Mpc1l, Mpdz, Mpp3, Mre11a, Mrpl11, Mrpl32, Mrpl45, Mrpl48, Mrpl57, Ms4a10, Ms4a20, Ms4a3, Ms4a8a, Msantd4, Msto1, Mtap,
Mtmr9, Mtor, Muc6, Mucl1, Mxd1, Myb, Mybbp1a, Myh14, Mylk4, Myoz2, Myt1l, Naa11, Nap1l4, Nars1, Nasp, Naxe, Ncdn, Nck1, Ndst4, Ndufa2, Ndufaf6, Necap1, Negr1, Neurod6, Nrf1,
Nim1k, Nkap, Nkapl, Nlgn1, Nlk, Nlrp4e, Nlrp5, Nlrp6, Nmt1, Nol11, Myc, Nop56, Nopchap1, Npm3, Nptn, Nr1h5, Nrap, Nrg4, Nrn1, Nrxn3, Nsd2, Nsf, Nsun6, Nt5c, Nt5el,
Ntm, Nub1, Nubp1, Nubpl, Nudc, Nudt3, Nudt7, Nup205, Nup35, Nup88, Nxf3, Nxph2, Oas1a, Oat, Odam, ODZ3, Ogt, Olfr100, OLFR43, Omd, Omg, Omt2b, Or10a2, Or10a3, Or10a3m,
Or10a48, Or10aa3, Or10ag2, Or10ag52, Or10ag58, Or10ag59, Or10ag60, Or10al2, Or10d1, Or10d1c, Or10d3, Or10h1b, Or10p1, Or10w1, Or11g2, Or11g24, Or11g27, Or11h23, Or11h6, Or11j4, Or11l3, Or11n2, Or12d12, Or12d14-ps1, Or12d17,
Or12d2, Or12e1, Or12e13, Or12e8, Or13a24, Or13c3, Or13c7c, Or13n4, Or14a258, Or14c45, Or14j1, Or14j6, Or14j7, Or1af1, Or1e17, Or1e19, Or1e22, Or1e25, Or1j17, Or1m1, Or2a5, Or2a52, Or2ab1, Or2ag16, Or2b28,
Or2b4, Or2b6, Or2d3, Or2d36, Or2d4, Or2g25, Or2h2c, Or2k2, Or2l5, Or2m12, Or2n1d, Or2p2, Or2t26, Or2t47, Or2w4, Or2w6, Or2y1f, Or2y3, Or2y8, Or4a2, Or4a47, Or4c108, Or4c112, Or4c115, Or4c123,
Or4c58, Or4d11, Or4e1, Or4e5, Or4f15, Or4f4b, Or4f56, Or4k15b, Or4k15c, Or4k35, Or4k42, Or4k51, Or4m1, Or4n4, Or4n4b, Or4p22, Or4p7, Or4q3, Or4s2b, Or51a42, Or51a43, Or51a5, Or51a7, Or51aa2, Or51ab3,
Or51ag1, Or51e2, Or51f1e, Or51f23, Or51f23b, Or51q1, Or51q1c, Or51s1, Or51t4, Or52a5, Or52ab2, Or52ae7, Or52b1, Or52e18, Or52e8b, Or52h2, Or52n20, Or52u1, Or52z1, Or52z13, Or55b3, Or56a3, Or56a3b, Or56a4, Or56a5,
Or56b1, Or56b35, Or5a1, Or5ac16, Or5ac22, Or5ae1, Or5al1, Or5al5, Or5al7, Or5an1c, Or5an6, Or5aq1, Or5aq6, Or5aq7, Or5b106, Or5b12, Or5b124, Or5b12b, Or5b97, Or5b99, Or5d20, Or5d37, Or5d39, Or5d40, Or5d43,
Or5h19, Or5h22, Or5k15, Or5k3, Or5k8, Or5l13, Or5l14, Or5m10b, Or5m11b, Or5m5, Or5p55, Or5p56, Or5p57, Or5p60, Or5p69, Or5t16, Or5t18, Or5t9, Or5v1b, Or5w10, Or5w11, Or5w12, Or5w16, Or5w18, Or5w8,
Or6a2, Or6b1, Or6c1, Or6c1b, Or6c2, Or6c205, Or6c206, Or6c211, Or6c214, Or6c215, Or6c217, Or6c3, Or6c66, Or6c68, Or6c69c, Or6c70, Or6c74, Or6c76b, Or6c8, Or6c8b, Or6d14, Or6f1, Or6k2, Or6k8, Or6x1,
Or6y1, Or7a37, Or7a40, Or7c74, Or7d11, Or7e166, Or7e170, Or7e177, Or7g12, Or7g18, Or7g19, Or7g21, Or7g28, Or7g31, Or7g35, Or8b101, Or8b48, Or8b49, Or8b51, Or8b56, Or8c8, Or8d23, Or8g17, Or8g50, Or8g54,
Or8h10, Or8h9, Or8i2, Or8k23, Or8k28, Or8k3, Or8k36, Or8k39, Or8s5, Or8u3, Or9a7, Or9g10, Or9g20, Or9g3, Or9m1, Or9m1b, Or9m2, Or9r7, Otog, Ott, Otud1, Oxa1l, Oxsr1, P2ry12, P3r3urf,
Pabpc1l, Pabpc2, Pabpc4, Pabpc4l, Pabpc5, Pak2, Panx3, Papola, Pate8, Pax5, Pbk, Pcbp2, Pccb, Pcdh15, Pcdh19, Pcdha10, Pcdha4b, Pcdha6, Pcdha9, Pcdhb1, Pcdhb12, Pcgf6, Pclaf, Pde10a, Pde1c,
Pde4b, Pde6g, Pdf, Pdia4, Pdlim5, Pdzph1, Pdzrn4, Pef1, Pfn4, Pgam5, Pgr15l, Phactr3, Phc1, Phex, Phf20, Phf3, Phf8l, Phospho2, Phyh, Pi4k2b, Pign, Pigu, Pigv, Pik3c2g, Pip4p2,
Pipox, Pitpna, Pitpnc1, Piwil1, Pkib, Plaat3, Plce1, Plekhs1, Plpbp, Pnlip, Pogz, Polr1a, Polr2i, Polr2k, Porcn, Pou6f1, Pp2d1, Ppa2, Pparg, Ppfibp1, Ppip5k2, Ppp1r16b, Ppp1r3a, Ppp1r3e, Ppp2r3a,
Ppp3cb, Ppp4r3c1, Ppp4r3c2, Pramel1, Pramel11, Pramel14, Pramel30, Pramel48, Pramel55, Prb1b, Prkar2b, Prkcq, Prkg1, Prkrip1, Prl3c1, Prl3d2, Prl7a2, Prl8a2, Proc, Prok2, Prokr1, Proz, Prpf18, Prpf40a, Prpsap2,
Prr13, Prr14l, Prr23a2, Prss1, Prss1l, Prss3, Prss3l, Prss44, Prtn3, Psd3, Psma4, Psme3, Ptgir, Ptgs2, Ptk2, Ptpn21, Ptpra, Ptprq, Ptprr, Pth, Ptx3, Pudp, Pvr, Pxk, Pxn,
Pygl, Pzp2, Rab11b, Rab11fip5, Rab32, Rab4a, Rab5c, Rab9b, Rad21l, Rad50, Ralgapb, Ralyl, Rangap1, Rapgef4, Rasef, Rasgef1b, Raver1, Rbl1, Rbm12b1, Rbm42, Rbm4b, Rbms1, Rbms3, Rbmx, Rcl1,
Reg3d, Rere, Resp18, Retreg1, Rfc2, Rfesd, Rfk, Rfx3, Rfx5, Rfx6, Rgs18, Rhag, Rhobtb2, Rhobtb3, Rhoh, Rhox4a, Rhox4b, Rhox4e, Rhox4g, Rint1, Rlig1, Rmc1, Rmnd5b, Rnf10, Rnf133,
Rnf135, Rnf181, Rnf183, Rnf20, Romo1, Rora, Rorb, Rpa1, Rpap1, Rpgrip1, Rpl17, Rpl22l1, Rpl24, Rpl26, Rpl27, Rpl37a, Rpl6, Rpl9, Rprd2, Rps13, Rps27, Rps6ka6, Rreb1, Rrm1, Rrp12,
Rrp15, Rrp36, Rsbn1l, Rsph14, Rtl8a, Rtn1, Rtn4ip1, Runx1t1, Runx2, Sall2, Samsn1, Samt1, Sat1, Saxo6, Scaf8, Scarb2, Scart2, Scg2, Scg5, Scgn, Scly, Scml4, Scn1a, Sct, Sdcbp2,
Sdr16c6, Sec14l4, Sec23a, Sec61g, Sec63, Seh1l, Selenos, Selenot, Sell, Sema3e, Sema6a, Senp3, Senp6, Serac1, Serpinb3b, Serpinb7, Sesn1, Setd7, Setdb2, Setx, Sf3a3, Sfswap, Sftpd, Sgcz, Sgta,
Sh2d5, Sh3bgrl, Sh3bp2, Shc1, Shfl, Shoc2, Shroom1, Siae, Sipa1, Ska2, Skida1, Skint10, Skint4, Skint7, Skint8, Slc12a6, Slc15a3, Slc22a13, Slc22a19, Slc22a30, Slc25a21, Slc25a32, Slc25a4, Slc35g1, Slc35g3,
Slc37a3, Slc38a11, Slc39a6, Slc39a9, Slc44a2, Slc5a12, Slc5a6, Slc66a2, Slc6a15, Slc7a11, Slc7a8, Slc9b1, Slco1a1, Slco1a5, Slfn4, Slitrk5, Slx4ip, Sly, Smarca1, Smarca4, Smc3, Smchd1, Smg7, Smg8, Smim14,
Smim26, Smpdl3b, Smr2l, Smyd5, Snapin, Snf8, Snrnp70, Snx7, Snx8, Soat1, Sox5, Sp140, Sp140l1, Sp140l2, Spa17, Spag11b, Spag16, Spag9, Spata16, Spata17, Spata31d1c, Spc25, Spef2, Spin4, Spmip7,
Spn, Sprr2a1, Sprr2a2, Sprr2e, Sprr3, Sptlc3, Srfbp1, Srp9, Srpk2, Srsf11, Srsf12, Srsf4, Ssb, Sspn, Ssty2, St6galnac6, Stac2, Stag2, Stap1, Stard13, Stfa3, Strbp, Strn, Stx16, Sult1b1,
Sult1c2, Sult1d1, Sult1e1, Sult2a5, Sult4a1, Sumf2, Svip, Svs6, Syf2, Synj2, Sys1, Syt12, Taar3, Taar4, Taar5, Taar7a, Taar7d, Taar7e, Taar8b, Taar9, Tacc2, Tada2a, Taf1, Taf5, Taf9,
Taf9b, Taok1, Tardbp, Tas2r103, Tas2r104, Tas2r105, Tas2r106, Tas2r115, Tas2r120, Tas2r122, Tas2r123, Tas2r125, Tas2r143, Tasl, Tasl2, Tbc1d23, Tbc1d31, Tbx22, Tcaf3, Tceal1, Tcf7l2, Tchh, Tcp11l1, Tcp11x2, Tent4b,
Tent5d, Terf2ip, Tex13a, Tex13c1, Tex14, Tex16, Tfdp2, Tgif1, Thap11, Thap4, Thoc1, Thoc3, Tia1, Tigd2, Timd2, Timeless, Tjp2, Tm4sf19, Tmbim6, Tmem106b, Tmem106c, Tmem132b, Tmem134, Tmem145, Tmem163,
Tmem200a, Tmem222, Tmem74, Tmem88, Tmem92, Tmprss11d, Tmprss15, Tmx2, Tmx3, Tnfaip8, Tnfaip8l3, Tnfrsf26, Tnfrsf9, Tnip3, Tor1aip2, Tpcn2, Tpst1, Tradd, Tram1, Trank1, Trappc10, Trappc9, Trim17, Trim28, Trim30a,
Trim30d, Trim38, Trim41, Trim43a, Triqk, Trmt1l, Tro, Trpm3, Trpm7, Try10, Tsc22d3, Tsen15, Tsga10, Tsga13, Tshb, Tsks, Tsku, Tspan12, Tspyl4, Ttc5, Ttc6, Ttf1, Ttll9, Ttn, Tut1,
Twnk, Txk, Txnrd1, Ubap1l, Ube3a, Ubfd1, Ubl5b, Ublcp1, Ubxn1, Ubxn2b, Ubxn7, Ugcg, Uggt2, Ugt2a2, Ugt2b35, Ugt2b36, Umps, Uroc1, Ush1c, Usp17lb, Usp26, Usp32, Usp42, Usp45, Usp48,
Uspl1, Utp6, Uts2b, V1rd18, V1rd19, Vav1, Vcam1, Veph1, Vgll4, Vipas39, Virma, Vmn1r113, Vmn1r114, Vmn1r117, Vmn1r119, Vmn1r129, Vmn1r13, Vmn1r131, Vmn1r132, Vmn1r138, Vmn1r148, Vmn1r166, Vmn1r179, Vmn1r181, Vmn1r185,
Vmn1r206, Vmn1r216, Vmn1r22, Vmn1r225, Vmn1r238, Vmn1r240, Vmn1r241, Vmn1r243, Vmn1r245, Vmn1r246, Vmn1r247, Vmn1r249, Vmn1r250, Vmn1r253, Vmn1r255, Vmn1r256, Vmn1r258, Vmn1r260, Vmn1r29, Vmn1r3, Vmn1r37, Vmn1r46, Vmn1r51, Vmn1r52, Vmn1r58,
Vmn1r71, Vmn1r75, Vmn1r76, Vmn1r79, Vmn1r80, Vmn1r81, Vmn1r82, Vmn1r83, Vmn1r86, Vmn1r93, Vmn2r10, Vmn2r101, Vmn2r102, Vmn2r103, Vmn2r106, Vmn2r109, Vmn2r121, Vmn2r123, Vmn2r32, Vmn2r34, Vmn2r40, Vmn2r41, Vmn2r5, Vmn2r57, Vmn2r65,
Vmn2r67, Vmn2r68, Vmn2r69, Vmn2r70, Vmn2r71, Vmn2r72, Vmn2r75, Vmn2r77, Vmn2r78, Vmn2r79, Vmn2r85, Vmn2r89, Vmn2r93, Vmn2r97, Vmn2r98, Vmn2r99, Vpreb1a, Vps33b, Vps37b, Vps50, Vps51, Vrk1, Vsig1, Vsig4, Vstm2a,
Vwa5a, Wasf1, Washc2, Wbp2nl, Wdfy3, Wdr20rt, Wdr24, Wdr5b, Wdr76, Wipi2, Xaf1, Xkrx, Xylb, Yy2, Zbtb7a, Zc3h11a, Zc3h14, Zcchc13, Zcchc7, Zcchc8, Zcrb1, Zdhhc17, Zfand6, Zfhx2, Zfp105,
Zfp157, Zfp169, Zfp174, Zfp189, Zfp251, Zfp26, Zfp280b, Zfp280c, Zfp352, Zfp353-ps, Zfp40, Zfp518a, Zfp735, Zfp764, Zfp764l1, Zfp771, Zfp78, Zfp804b, Zfp810, Zfp827, Zfp942, Zfp943, Zfp97, Zfp982, Zfp991,
Zfp997, Zhx2, Zmynd10, Zpbp2, Zscan18

Set: IRF2 (mouse)
